Gene set: P6.pap(WBbt:0006990)
Species: Caenorhabditis elegans
Database: WormEnrichr library Anatomic Associations WormBase 2018
Set type: genes associated with an anatomical structure

Genes (30):
- sel-2 (Putative neurobeachin homolog)
- cki-2 (Cyclin-dependent kinase inhibitor domain-containing protein)
- syg-2 (Nephrin;Synaptogenesis protein syg-2)
- lin-36 (Protein lin-36)
- ect-2 (Protein ECT2)
- apx-1 (Anterior pharynx in excess protein 1;Delta-like protein;EGF-like domain-containing protein)
- hst-2 (Heparan sulfate 2-O-sulfotransferase hst-2)
- smp-1 (Sema domain-containing protein;Semaphorin-1A)
- egl-18 (Putative transcription factor egl-18)
- daf-12 (Nuclear hormone receptor HR3;Nuclear hormone receptor family member daf-12)
- sur-2 (Mediator of RNA polymerase II transcription subunit 23)
- mom-2 (Protein mom-2)
- dre-1 (F-box domain-containing protein;F-box protein dre-1)
- egl-20 (Protein Wnt)
- dsl-1 (Delta-like protein dsl-1)
- cwn-2 (Protein Wnt-2)
- egl-17 (uncharacterized protein)
- cdf-1 (Cation diffusion facilitator family protein 1;Zinc transporter 1)
- vang-1 (Vang-like protein)
- eor-2 (EOR-2)
- lin-25 (Protein lin-25)
- let-765 (Protein strawberry notch homolog)
- lin-17 (Frizzled-4)
- lag-2 (Protein lag-2)
- ddb-1 (DNA damage-binding protein 1)
- ZK795.3 (Brix domain-containing protein ZK795.3)
- alx-1 (Apoptosis-linked gene 2-interacting protein X 1)
- plx-1 (Sema domain-containing protein)
- eor-1 (C2H2-type domain-containing protein;Zinc finger protein)
- eps-8 (SAM domain-containing protein;SH3 domain-containing protein)
